# Autistic behavior

Organism: Homo sapiens
Source: Enrichr library DisGeNET
Set type: genes associated with a disease
Resource: https://www.disgenet.org

Genes (53):
ADNP, AP1S2, ARID1B, CAMTA1, CC2D2A, CDKL5, CEP290, CHD2, CNTNAP2, DNM1, DPYD, FMR1, GABRB3, HIVEP2, HNRNPH2, HTR2A, HTT, MAOA, MAPK10, MCTP2, MECP2, MEF2C, MEIS2, NEXMIF, NLGN4X,
NLGN4Y, NRXN1, NUFIP2, OTUD6B, PPM1D, PTCHD1, PTEN, RERE, RPS23, RPS4Y1, RSRC2, SCN1A, SETD2, SH2B1, SHANK3, SLC35A3, SLC6A8, SNX14, SYN1, SYNGAP1, TBR1, TMEM138, TMEM216, TMEM231, TMEM237,
WFS1, YWHAE, ZNF423
